Organism: Drosophila melanogaster
Source: Gene Ontology annotations
Aspect: biological process
Evidence codes: IMP mutant phenotype

Genes annotated directly (1):
- Pdxk (Pyridoxal kinase): involved in, IMP PMID:24651653

Further genes annotated to more specific terms (8):
daw, Gr43a, Ilp2, meep, Pepck1, Pepck2, put, Smox

GO term: cellular response to monosaccharide stimulus
Any process that results in a change in state or activity of a cell (in terms of movement, secretion, enzyme production, gene expression, etc.) as a result of a monosaccharide stimulus.
Identifier: GO:0071326
Parent terms: is a response to monosaccharide; is a cellular response to carbohydrate stimulus
Child terms with annotated genes: cellular response to hexose stimulus (8)
